Structure: wing pouch
Species: Drosophila melanogaster
Database: Alliance of Genome Resources curated wild-type expression
Description: Region of dorsal mesothoracic disc that will develop into the wing blade. Its boundary is delimited by folds in the third instar disc epithelium. The cells in this region can also be distinguished from surrounding cells in the third instar disc by their basal accumulation of lipid granules. The wing pouch is bisected by the anterior-posterior compartment boundary of the disc.
Identifier: FBbt:00006029
Synonyms: wing primordium
Parent terms: is a primordium; is a cuboidal/columnar epithelium; part of wing disc
Child terms with annotated genes: presumptive wing margin (8); presumptive wing vein (20); presumptive intervein (3)

Genes expressed here (198):
- Alp13: (wandering third instar larval stage, RNA in situ) PMID:22798488
- Amt: (wandering third instar larval stage, RNA in situ) PMID:22798488
- ana: (third instar larval stage, RNA in situ) PMID:17174297; (third instar larval stage, in situ reporter) PMID:17174297
- aos: (third instar larval stage, in situ reporter) PMID:16815386
- ap: (second instar larval stage, in situ reporter) PMID:12930782; (third instar larval stage, in situ reporter) PMID:12930782
- Apoltp: (wandering third instar larval stage, immunohistochemistry) PMID:26121667
- bbg: (wandering third instar larval stage, RNA in situ) PMID:16423565
- bi: (third instar larval stage, immunohistochemistry) PMID:9735359; (wandering third instar larval stage, in situ reporter) PMID:10446264; 6 more
- Bili: (third instar larval stage, RNA in situ) PMID:19572019
- boi: (larval stage, immunohistochemistry) PMID:23453925
- bon: (wandering third instar larval stage, RNA in situ) PMID:22798488
- brwl: (wandering third instar larval stage, RNA in situ) PMID:22798488
- bs: (third instar larval stage, immunohistochemistry) PMID:10639143; (third instar larval stage, immunohistochemistry) PMID:21483663
- Btk: (wandering third instar larval stage, RNA in situ) PMID:22798488
- Bx: (third instar larval stage, in situ reporter) PMID:8674417; (third instar larval stage, in situ reporter) PMID:16273080; 2 more
- CAH7: (wandering third instar larval stage, RNA in situ) PMID:22798488
- CatB: (wandering third instar larval stage, RNA in situ) PMID:22798488
- Cdc16: (wandering third instar larval stage, RNA in situ) PMID:22798488
- CG11382 (uncharacterized protein): (third instar larval stage, transcript expression) PMID:17553483
- CG11504: (wandering third instar larval stage, RNA in situ) PMID:22798488
- CG11617: (wandering third instar larval stage, RNA in situ) PMID:22798488
- CG12851: (wandering third instar larval stage, RNA in situ) PMID:22798488
- CG12964: (wandering third instar larval stage, RNA in situ) PMID:22798488
- CG13398: (wandering third instar larval stage, RNA in situ) PMID:22798488
- CG13594: (wandering third instar larval stage, RNA in situ) PMID:22798488
- CG13698: (wandering third instar larval stage, RNA in situ) PMID:22798488
- CG13894: (wandering third instar larval stage, RNA in situ) PMID:22798488
- CG14441 (uncharacterized protein): (wandering third instar larval stage, RNA in situ) PMID:22798488
- CG15083: (wandering third instar larval stage, RNA in situ) PMID:22798488
- CG1513: (wandering third instar larval stage, RNA in situ) PMID:22798488
- CG15525: (wandering third instar larval stage, RNA in situ) PMID:22798488
- CG15905 (uncharacterized protein): (third instar larval stage, RNA in situ) PMID:23749451
- CG18599: (wandering third instar larval stage, RNA in situ) PMID:22798488
- CG18766: (wandering third instar larval stage, RNA in situ) PMID:22798488
- CG2186 (uncharacterized protein): (wandering third instar larval stage, RNA in situ) PMID:22798488
- CG31191: (wandering third instar larval stage, RNA in situ) PMID:22798488
- CG32767: (wandering third instar larval stage, RNA in situ) PMID:22798488
- CG33090: (wandering third instar larval stage, in situ reporter) PMID:19633663; (third instar larval stage, in situ reporter) PMID:31690598
- CG4250: (wandering third instar larval stage, RNA in situ) PMID:22798488
- CG44247: (third instar larval stage, in situ reporter) PMID:31690598
- CG4914: (wandering third instar larval stage, RNA in situ) PMID:16077094
- CG5180 (uncharacterized protein): (wandering third instar larval stage, RNA in situ) PMID:22798488
- CG5708: (wandering third instar larval stage, RNA in situ) PMID:22798488
- CG5986: (wandering third instar larval stage, RNA in situ) PMID:22798488
- CG6923: (wandering third instar larval stage, RNA in situ) PMID:22798488
- CG7201: (third instar larval stage, RNA in situ) PMID:17174297
- CG8031: (wandering third instar larval stage, RNA in situ) PMID:22798488
- CG8097: (wandering third instar larval stage, RNA in situ) PMID:22798488
- CG9215: (wandering third instar larval stage, RNA in situ) PMID:22798488
- CG9577: (wandering third instar larval stage, RNA in situ) PMID:22798488
- ChAT: (third instar larval stage, in situ reporter) PMID:31690598
- Chchd3: (wandering third instar larval stage, RNA in situ) PMID:22798488
- cmet: (wandering third instar larval stage, RNA in situ) PMID:22798488
- cnc: (wandering third instar larval stage, immunohistochemistry) PMID:16414040
- crol: (larval stage, immunohistochemistry) PMID:18614577; (wandering third instar larval stage, RNA in situ) PMID:22798488
- CtBP: (wandering third instar larval stage, RNA in situ) PMID:22798488
- ctp: (wandering third instar larval stage, RNA in situ) PMID:22798488
- cv-c: (wandering third instar larval stage, in situ reporter) PMID:28278156
- Cyp310a1: (wandering third instar larval stage, RNA in situ) PMID:16414040
- Cyt-c1L: (wandering third instar larval stage, RNA in situ) PMID:22798488
- dbr: (third instar larval stage, in situ reporter) PMID:31690598
- Delta: (third instar larval stage, in situ reporter) PMID:31690598
- Dera: (wandering third instar larval stage, RNA in situ) PMID:22798488
- dl: (wandering third instar larval stage, RNA in situ) PMID:22798488
- Dlip3: (wandering third instar larval stage, RNA in situ) PMID:22798488
- DnaJ-1: (wandering third instar larval stage, RNA in situ) PMID:22798488
- DPCoAC: (wandering third instar larval stage, RNA in situ) PMID:22798488
- Dref: (wandering third instar larval stage, RNA in situ) PMID:22798488
- Drep2 (DNA fragmentation factor-related protein 2): (wandering third instar larval stage, RNA in situ) PMID:22798488
- ds: (third instar larval stage, in situ reporter) PMID:15175250; (third instar larval stage, immunohistochemistry) PMID:15175250
- dup: (wandering third instar larval stage, RNA in situ) PMID:22798488
- dve: (third instar larval stage, in situ reporter) PMID:18571155; (third instar larval stage, immunohistochemistry) PMID:18571155; 2 more
- Egfr: (third instar larval stage, RNA in situ) PMID:16815386
- elfless: (wandering third instar larval stage, RNA in situ) PMID:22798488
- EndoGI: (wandering third instar larval stage, RNA in situ) PMID:22798488
- enok: (wandering third instar larval stage, RNA in situ) PMID:22798488
- ex: (third instar larval stage, in situ reporter) PMID:21483663
- Fas1: (wandering third instar larval stage, RNA in situ) PMID:22798488
- Fdx1: (wandering third instar larval stage, RNA in situ) PMID:22798488
- fj: (third instar larval stage, immunohistochemistry) PMID:14757640; (third instar larval stage, in situ reporter) PMID:21483663; 1 more
- fog: (third instar larval stage, RNA in situ) PMID:24222713
- fru: (third instar larval stage, in situ reporter) PMID:31690598
- fz: (third instar larval stage, in situ reporter) PMID:21483663
- fz3 (frizzled 3): (late third instar larval stage, in situ reporter) PMID:10498678; (late third instar larval stage, RNA in situ) PMID:10498678
- gcm: (wandering third instar larval stage, RNA in situ) PMID:22798488
- Gdh (Glutamate dehydrogenase): (third instar larval stage, RNA in situ) PMID:10992165
- gek: (wandering third instar larval stage, RNA in situ) PMID:22798488
- gem (gemini): (wandering third instar larval stage, RNA in situ) PMID:22798488
- glob1: (third instar larval stage, immunohistochemistry) PMID:26426154
- Gp150: (third instar larval stage, in situ reporter) PMID:12324943
- hang: (wandering third instar larval stage, RNA in situ) PMID:22798488
- Hel89B: (wandering third instar larval stage, RNA in situ) PMID:22798488
- Hers: (wandering third instar larval stage, RNA in situ) PMID:22798488
- Hex-A: (third instar larval stage, in situ reporter) PMID:26887408
- Hipk: (wandering third instar larval stage, RNA in situ) PMID:22798488
- HmgD: (wandering third instar larval stage, RNA in situ) PMID:22798488
- Hnf4: (wandering third instar larval stage, RNA in situ) PMID:22798488
- HnRNP-K: (wandering third instar larval stage, RNA in situ) PMID:22798488
- Hr39: (wandering third instar larval stage, RNA in situ) PMID:22798488
- hrg: (wandering third instar larval stage, RNA in situ) PMID:22798488
- I-2: (wandering third instar larval stage, RNA in situ) PMID:22798488
- icln: (wandering third instar larval stage, RNA in situ) PMID:22798488
- Imp: (wandering third instar larval stage, RNA in situ) PMID:22798488
- IntS4: (wandering third instar larval stage, RNA in situ) PMID:22798488
- jigr1: (second instar larval stage, in situ reporter) PMID:18085478
- Jon65Aiv: (wandering third instar larval stage, RNA in situ) PMID:22798488
- kek1: (third instar larval stage, in situ reporter) PMID:16815386
- Klp67A: (wandering third instar larval stage, RNA in situ) PMID:22798488
- klu: (wandering third instar larval stage, RNA in situ) PMID:22798488; (third instar larval stage, in situ reporter) PMID:9272953
- Kpc2: (wandering third instar larval stage, RNA in situ) PMID:22798488
- kst: (wandering third instar larval stage, RNA in situ) PMID:22798488
- L: (wandering third instar larval stage, RNA in situ) PMID:22798488
- l(3)L1231 (lethal (3) L1231): (wandering third instar larval stage, RNA in situ) PMID:22798488
- lbk: (wandering third instar larval stage, RNA in situ) PMID:22798488
- LBR: (wandering third instar larval stage, RNA in situ) PMID:22798488
- Lmpt: (wandering third instar larval stage, RNA in situ) PMID:22798488
- LpR1: (third instar larval stage, RNA in situ) PMID:21347279
- LpR2: (third instar larval stage, immunohistochemistry) PMID:21347279; (third instar larval stage, RNA in situ) PMID:21347279
- Lsd-1: (wandering third instar larval stage, immunohistochemistry) PMID:27136547; (third instar larval stage, immunohistochemistry) PMID:31229267
- Lsd-2: (wandering third instar larval stage, immunohistochemistry) PMID:15704138; (wandering third instar larval stage, RNA in situ) PMID:15704138
- Mad1: (wandering third instar larval stage, RNA in situ) PMID:22798488
- mahe: (wandering third instar larval stage, RNA in situ) PMID:22798488
- MAN1: (wandering third instar larval stage, RNA in situ) PMID:22798488
- MESK2: (wandering third instar larval stage, RNA in situ) PMID:22798488
- mirr: (wandering third instar larval stage, in situ reporter) PMID:19882738
- mod: (third instar larval stage, RNA in situ) PMID:12834864
- mor (moira): (wandering third instar larval stage, RNA in situ) PMID:22798488
- mrn: (third instar larval stage, RNA in situ) PMID:17986012
- mtSSB: (wandering third instar larval stage, RNA in situ) PMID:22798488
- Myc: (wandering third instar larval stage, immunohistochemistry) PMID:19897747; (wandering third instar larval stage, RNA in situ) PMID:19897747
- nab: (third instar larval stage, immunohistochemistry) PMID:19270172; (second instar larval stage, immunohistochemistry) PMID:19270172; 4 more
- NdufA3: (larval stage, RNA in situ) PMID:36968202
- Neb-cGP: (wandering third instar larval stage, RNA in situ) PMID:22798488
- nub: (wandering third instar larval stage, in situ reporter) PMID:23293296; (wandering third instar larval stage, in situ reporter) PMID:33026342; 5 more
- Optix: (late third instar larval stage, RNA in situ) PMID:10751176
- Or9a: (wandering third instar larval stage, RNA in situ) PMID:22798488
- Orai: (wandering third instar larval stage, RNA in situ) PMID:22798488
- orb (oo18 RNA-binding protein): (wandering third instar larval stage, RNA in situ) PMID:22798488
- pbl (pebble): (wandering third instar larval stage, RNA in situ) PMID:22798488
- pdm2: (wandering third instar larval stage, RNA in situ) PMID:16077094; (third instar larval stage, in situ reporter) PMID:24746817
- pdm3 (pou domain motif 3): (third instar larval stage, RNA in situ) PMID:17174297
- peg: (wandering third instar larval stage, RNA in situ) PMID:16414040
- Pen: (wandering third instar larval stage, RNA in situ) PMID:22798488
- Pfrx: (wandering third instar larval stage, RNA in situ) PMID:22798488
- Phf7: (wandering third instar larval stage, RNA in situ) PMID:22798488
- pins: (wandering third instar larval stage, RNA in situ) PMID:22798488
- Pngl: (wandering third instar larval stage, RNA in situ) PMID:22798488
- Psa: (wandering third instar larval stage, RNA in situ) PMID:22798488
- puc (puckered): (third instar larval stage, in situ reporter) PMID:12324941
- pum: (wandering third instar larval stage, RNA in situ) PMID:22798488
- Pura: (third instar larval stage, in situ reporter) PMID:31690598
- PVRAP: (third instar larval stage, in situ reporter) PMID:37510408
- px: (third instar larval stage, immunohistochemistry) PMID:10556047
- qsm: (wandering third instar larval stage, RNA in situ) PMID:22798488
- r-l: (wandering third instar larval stage, RNA in situ) PMID:22798488
- ras: (wandering third instar larval stage, RNA in situ) PMID:22798488
- Rbbp5: (wandering third instar larval stage, RNA in situ) PMID:22798488
- Rbfox1 (RNA-binding Fox protein 1): (wandering third instar larval stage, in situ reporter) PMID:15533826; (third instar larval stage, immunohistochemistry) PMID:20226779; 2 more
- rdx (roadkill): (wandering third instar larval stage, RNA in situ) PMID:22798488
- RhoGEF2 (Rho guanine nucleotide exchange factor 2): (wandering third instar larval stage, RNA in situ) PMID:22798488
- rn (rotund): (second instar larval stage, immunohistochemistry) PMID:18571155; (third instar larval stage, immunohistochemistry) PMID:18571155; 3 more
- Rox8: (wandering third instar larval stage, RNA in situ) PMID:22798488
- Rtnl1: (wandering third instar larval stage, RNA in situ) PMID:22798488
- salm: (third instar larval stage, immunohistochemistry) PMID:11493541; (third instar larval stage, in situ reporter) PMID:17045257; 5 more
- Sb: (third instar larval stage, RNA in situ) PMID:23749451
- sd: (third instar larval stage, RNA in situ) PMID:14522946; (wandering third instar larval stage, immunohistochemistry) PMID:23389965
- SdhA: (wandering third instar larval stage, RNA in situ) PMID:22798488
- Sgsh: (wandering third instar larval stage, RNA in situ) PMID:22798488
- SH3PX1: (wandering third instar larval stage, RNA in situ) PMID:22798488
- shf: (wandering third instar larval stage, immunohistochemistry) PMID:15691766; (wandering third instar larval stage, RNA in situ) PMID:15691766
- slgA (sluggish A): (wandering third instar larval stage, RNA in situ) PMID:22798488
- Smurf: (wandering third instar larval stage, RNA in situ) PMID:22798488
- sofe: (wandering third instar larval stage, RNA in situ) PMID:22798488
- spen: (wandering third instar larval stage, RNA in situ) PMID:22798488
- spict: (third instar larval stage, in situ reporter) PMID:31690598
- sty: (third instar larval stage, in situ reporter) PMID:16815386
- Sugb: (wandering third instar larval stage, RNA in situ) PMID:22798488
- Sulf1: (early third instar larval stage, RNA in situ) PMID:21806980
- tank: (wandering third instar larval stage, RNA in situ) PMID:22798488
- tara: (wandering third instar larval stage, RNA in situ) PMID:22798488
- Ten-m: (wandering third instar larval stage, immunohistochemistry) PMID:9142491
- tkv: (third instar larval stage, in situ reporter) PMID:17045257
- Tom: (third instar larval stage, RNA in situ) PMID:11044604
- trx: (wandering third instar larval stage, RNA in situ) PMID:22798488
- TSG101: (wandering third instar larval stage, RNA in situ) PMID:22798488
- upd1: (pharate adult stage P9, in situ reporter) PMID:23499656; (pharate adult stage P8, in situ reporter) PMID:23499656
- upd3: (wandering third instar larval stage, in situ reporter) PMID:25245869
- Usp47 (Ubiquitin specific protease 47): (wandering third instar larval stage, RNA in situ) PMID:22798488
- Vajk3: (third instar larval stage, RNA in situ) PMID:23749451
- vg: (wandering third instar larval stage, in situ reporter) PMID:15533826; (second instar larval stage, in situ reporter) PMID:8951063; 9 more
- vn: (third instar larval stage, in situ reporter) PMID:16815386; (third instar larval stage, RNA in situ) PMID:16815386
- wb: (third instar larval stage, immunohistochemistry) PMID:10189378
- wdb: (wandering third instar larval stage, RNA in situ) PMID:22798488
- wg: (early third instar larval stage, immunohistochemistry) PMID:19515698
- zf30C: (wandering third instar larval stage, RNA in situ) PMID:22798488
- zfh2: (second instar larval stage, immunohistochemistry) PMID:18571155; (second instar larval stage, in situ reporter) PMID:18571155
- zld: (wandering third instar larval stage, RNA in situ) PMID:22798488
- Zn72D: (wandering third instar larval stage, RNA in situ) PMID:22798488

Further genes annotated to more specific terms (18):
ab, AdamTS-B, ara, caup, ct, cv, cv-2, Dtg, E(spl)m8-HLH, Eip93F, hbs, kni, Mad, Mkp3, rho, Ser, sog, wech
